Organism: Mus musculus
Source: Alliance of Genome Resources disease annotations
Evidence codes: IEA electronic annotation; TAS traceable author statement

Associated genes (1):
- Tpi1: implicated, TAS (Tpi1<rbc19>) PMID:29720471 | implicated via orthology, IEA based on TPI1 (Hsa), TPI1 (Sce), Tpi (Dme)

Disease: triosephosphate isomerase deficiency
A glucose metabolism disorder that is characterized by chronic haemolytic anaemia, cardiomyopathy, susceptibility to infections and severe neurological dysfunction, and has material basis in the triosephosphate isomerase enzyme (TPI1) gene inherited as an autosomal recessive trait.
Identifier: DOID:0050884
Synonyms: TPID; triose phosphate-isomerase deficiency
Parent terms: is a congenital nonspherocytic hemolytic anemia; is a glucose metabolism disease
